Organism: Homo sapiens
Source: Harmonizome dataset Kinase Library Serine Threonine Kinome Atlas
Set type: kinase
Association: substrate-kinase associations from high-thorughput phosphoproteomics data
Measurement: protein phosphorylation by PSPA

Genes (100):
TCEAL2, YLPM1, CD300A, PJA1, THRAP3, DYNC2I1, GAK, DDX42, MADD, FBRSL1, FMNL1, LIN37, KMT2B, TSEN15, RAPH1, PARD6A, UBE2O, NUDT10, NUDT11, TRIM46, FBXW9, IRS4, TMEM63A, SIRT2, RBM17,
GOLGA4, STRN4, F5, SHPRH, SH3BP2, NTHL1, BLM, ADD1, SEC63, BCCIP, CEP170B, TRIP12, NGRN, GCFC2, NUCLEOLIN, FRMD3, ESPL1, GGT7, SMARCA4, PLEKHA6, RANBP3, HDGFL2, XRN2, ORC1, MDC1,
GPATCH2, PCM1, NFATC4, COMT, LMOD1, RIC8A, ATRX, NBAS, NIPBL, FBP2, ZNF622, ZEB1, PLEKHF1, UVSSA, SORBS1, PCNP, CDC34, NUCKS1, PDCL, DLX1, FXR2, PROS1, RBM25, SLC4A4, BRWD1,
DHX16, HNRNPUL2, LPP, DPY30, MDN1, EEF1AKMT3, TP53, MAST1, BLOC1S3, ANK2, KANSL2, ESF1, TTF1, EIF3A, ZC3H13, SECISBP2L, DEK, FAM234B, GPAM, USO1, SKP2, CEP170, LAT2, ZNF316, EPHB2

Gene set: MOS
v-mos Moloney murine sarcoma viral oncogene homolog. MOS is a serine/threonine kinase that activates the MAP kinase cascade through direct phosphorylation of the MAP kinase activator MEK (MAP2K1; MIM 176872) (Prasad et al., 2008 [PubMed 18246541]).[supplied by OMIM, Jul 2009] (NCBI Entrez Gene Database, 4342)
